Organism: Mus musculus
Source: MSigDB 2026.2.Mm, tumour phenotype ontology

Members (102):
- A4gnt (alpha-1,4-N-acetylglucosaminyltransferase)
- Abraxas1 (BRCA1 A complex subunit)
- Abraxas2 (BRISC complex subunit)
- Acp3 (acid phosphatase 3)
- Actb (actin, beta)
- Apc (APC, WNT signaling pathway regulator)
- Atad5 (ATPase family, AAA domain containing 5)
- Aurkb (aurora kinase B)
- B3gnt6 (UDP-GlcNAc:betaGal beta-1,3-N-acetylglucosaminyltransferase 6)
- Bap1 (Brca1 associated protein 1)
- Becn1 (beclin 1, autophagy related)
- Bhlha15 (basic helix-loop-helix family, member a15)
- Bin3 (bridging integrator 3)
- Brip1 (BRCA1 interacting protein C-terminal helicase 1)
- Bub1b (BUB1B, mitotic checkpoint serine/threonine kinase)
- Cdkn1b (cyclin dependent kinase inhibitor 1B)
- Cdkn2b (cyclin dependent kinase inhibitor 2B)
- Cdkn2c (cyclin dependent kinase inhibitor 2C)
- Ctnnb1 (catenin beta 1)
- Dcc (DCC netrin 1 receptor)
- Dkc1 (dyskeratosis congenita 1, dyskerin)
- Dna2 (DNA replication helicase/nuclease 2)
- Dnai7 (dynein axonemal intermediate chain 7)
- Dok1 (docking protein 1)
- Dok2 (docking protein 2)
- Dok3 (docking protein 3)
- E2f1 (E2F transcription factor 1)
- Eaf2 (ELL associated factor 2)
- Fdx1 (ferredoxin 1)
- Fen1 (flap structure specific endonuclease 1)
- Fzr1 (fizzy and cell division cycle 20 related 1)
- Gnai2 (G protein subunit alpha i2)
- Gon4l (gon-4 like)
- Gprc5a (G protein-coupled receptor, family C, group 5, member A)
- Gpx7 (glutathione peroxidase 7)
- Hck (Hck proto-oncogene, Src family tyrosine kinase)
- Hic1 (hypermethylated in cancer 1)
- Hprt1 (hypoxanthine phosphoribosyltransferase 1)
- Hras (Hras proto-oncogene, GTPase)
- Htatip2 (HIV-1 Tat interactive protein 2)
- Ifng (interferon gamma)
- Il10 (interleukin 10)
- Kras (Kras proto-oncogene, GTPase)
- Lig1 (ligase I, DNA, ATP-dependent)
- Lig4 (ligase IV, DNA, ATP-dependent)
- Lmo7 (LIM domain only 7)
- Ltbp4 (latent transforming growth factor beta binding protein 4)
- Lzts1 (leucine zipper, putative tumor suppressor 1)
- Mad1l1 (MAD1 mitotic arrest deficient 1-like 1)
- Mad2l1 (MAD2 mitotic arrest deficient-like 1)
- Mcm4 (minichromosome maintenance complex component 4)
- Mdm2 (MDM2 proto-oncogene)
- Men1 (multiple endocrine neoplasia 1)
- Met (met proto-oncogene, receptor tyrosine kinase)
- Mlh1 (mutL homolog 1)
- Msh2 (mutS homolog 2)
- Msh3 (mutS homolog 3)
- Msmb (beta-microseminoprotein)
- Muc2 (mucin 2)
- Nbn (nibrin)
- Nf1 (neurofibromin 1)
- Nf2 (neurofibromin 2)
- Nudt1 (nudix hydrolase 1)
- Pcbp4 (poly(rC) binding protein 4)
- Pcsk2 (proprotein convertase subtilisin/kexin type 2)
- Plk3 (polo like kinase 3)
- Pms2 (PMS1 homolog2, mismatch repair system component)
- Pold1 (polymerase (DNA directed), delta 1, catalytic subunit)
- Pole (polymerase (DNA directed), epsilon)
- Ppard (peroxisome proliferator activator receptor delta)
- Ppp2r1a (protein phosphatase 2, regulatory subunit A, alpha)
- Prdm2 (PR domain containing 2, with ZNF domain)
- Prdx1 (peroxiredoxin 1)
- Prf1 (perforin 1 (pore forming protein))
- Pten (phosphatase and tensin homolog)
- Rassf1 (Ras association (RalGDS/AF-6) domain family member 1)
- Rassf5 (Ras association (RalGDS/AF-6) domain family member 5)
- Rint1 (RAD50 interactor 1)
- Rnf20 (ring finger protein 20)
- Rnf8 (ring finger protein 8)
- Robo1 (roundabout guidance receptor 1)
- S100a4 (S100 calcium binding protein A4)
- Scrib (scribbled planar cell polarity)
- Smad3 (SMAD family member 3)
- Smarca4 (SWI/SNF related, matrix associated, actin dependent regulator of chromatin, subfamily a, member 4)
- Smg1 (SMG1 nonsense mediated mRNA decay associated PI3K related kinase)
- Smurf2 (SMAD specific E3 ubiquitin protein ligase 2)
- Sptbn1 (spectrin beta, non-erythrocytic 1)
- Srpx (sushi-repeat-containing protein)
- Ssbp2 (single-stranded DNA binding protein 2)
- Stat1 (signal transducer and activator of transcription 1)
- Tcf7 (transcription factor 7, T cell specific)
- Tgfb1 (transforming growth factor, beta 1)
- Tgfbi (transforming growth factor, beta induced)
- Tnk1 (tyrosine kinase, non-receptor, 1)
- Tpx2 (TPX2, microtubule-associated)
- Trim62 (tripartite motif-containing 62)
- Trp53 (transformation related protein 53)
- Trp73 (transformation related protein 73)
- Vhl (von Hippel-Lindau tumor suppressor)
- Xpa (xeroderma pigmentosum, complementation group A)
- Xpc (xeroderma pigmentosum, complementation group C)

Set: MPT_INCREASED_ADENOCARCINOMA_INCIDENCE
higher than normal incidence of a malignant neoplasm of epithelial cells in a glandular or glandular-like pattern
Exact source: MP:0009308
